Cell type: Cancer stem cells, Lung
Species: Homo sapiens
Database: ScType database
Tissue: Lung

Expressed markers (14):
- ABCG2 (ATP binding cassette subfamily G member 2 (JR blood group))
- ALCAM (activated leukocyte cell adhesion molecule)
- ALDH1A1 (aldehyde dehydrogenase 1 family member A1)
- BMI1 (BMI1 proto-oncogene, polycomb ring finger)
- CD24 (CD24 molecule)
- CD44 (CD44 molecule (IN blood group))
- KIT (KIT proto-oncogene, receptor tyrosine kinase)
- NANOG (Nanog homeobox)
- NES (nestin)
- PDPN (podoplanin)
- POU5F1 (POU class 5 homeobox 1)
- PROM1 (prominin 1)
- SOX2 (SRY-box transcription factor 2)
- THY1 (Thy-1 cell surface antigen)
